Organism: Macaca mulatta
Source: Gene Ontology annotations
Aspect: biological process
Evidence codes: IBA biological aspect of ancestor; IEA electronic annotation

Genes annotated directly (3):
- NBR1 (NBR1 autophagy cargo receptor): involved in, IBA; IEA
- VPS41 (VPS41 subunit of HOPS complex): involved in, IEA; IBA
- PLAA (phospholipase A2 activating protein): involved in, IBA; IEA

Genes annotated directly: involved in, IEA (35):
- ATG12 (autophagy related 12)
- ATG14 (autophagy related 14)
- ATG16L1 (autophagy related 16 like 1)
- ATG5 (autophagy related 5)
- BECN1 (beclin 1)
- F7C0Z6
- GABARAP (GABA type A receptor-associated protein)
- GABARAPL1 (GABA type A receptor associated protein like 1)
- GABARAPL2 (GABA type A receptor associated protein like 2)
- HDAC10 (histone deacetylase 10)
- LOC702827 (gamma-aminobutyric acid receptor-associated protein)
- MAP1LC3A (microtubule associated protein 1 light chain 3 alpha)
- MAP1LC3C (microtubule associated protein 1 light chain 3 gamma)
- PIK3C3 (phosphatidylinositol 3-kinase catalytic subunit type 3)
- PIK3R4 (phosphoinositide-3-kinase regulatory subunit 4)
- RAB2A (RAB2A, member RAS oncogene family)
- RAB2B (RAB2B, member RAS oncogene family)
- SNF8 (SNF8 subunit of ESCRT-II)
- SQSTM1 (sequestosome 1)
- STAM (signal transducing adaptor molecule)
- STAM2 (signal transducing adaptor molecule 2)
- TBC1D5 (TBC1 domain family member 5)
- TECPR1 (tectonin beta-propeller repeat containing 1)
- TMEM74 (transmembrane protein 74)
- TSG101 (tumor susceptibility 101)
- UBQLN1 (ubiquilin 1)
- UBXN6 (UBX domain protein 6)
- VCP (valosin containing protein)
- VPS25 (vacuolar protein sorting 25 homolog)
- VPS28 (VPS28 subunit of ESCRT-I)
- VPS37A (VPS37A subunit of ESCRT-I)
- VPS37B (VPS37B subunit of ESCRT-I)
- VPS37C (VPS37C subunit of ESCRT-I)
- YOD1 (YOD1 deubiquitinase)
- ZFYVE1 (zinc finger FYVE-type containing 1)

Genes annotated directly: involved in, IBA (8):
RAB3GAP2 VPS13C UVRAG VTI1A EI24 VPS13D VTI1B VPS13A

Further genes annotated to more specific terms (135):
A0A1D5QK65, A0A5F8A6J7, ACBD5, AMBRA1, AP4M1, ARFIP2, ARHGAP26, ATG10, ATG101, ATG13, ATG16L2, ATG2A, ATG2B, ATG3, ATG4A, ATG4B, ATG4C, ATG4D, ATG7, ATG9A, ATG9B, ATM, ATP13A2, ATP2A2, ATP6V0A1,
ATP6V0A2, ATP6V0A4, AUP1, BCAS3, BECN2, BNIP3, C9orf72, CALCOCO2, CHMP1B, CHMP2A, CHMP2B, CHMP3, CHMP4A, CHMP4B, CHMP4C, CHMP5, CHMP6, CHMP7, CLEC16A, CLN3, DDRGK1, DNAJC16, EIF2S1, EMC6, F6TSW2,
F7HI62, GAA, HDAC6, IRGQ, LAMP2, LGALS8, LOC114669717, LOC697670, LOC700142, LOC716188, LOC716637, LRBA, MAP1LC3B, MFN2, MFSD8, NIPSNAP1, NIPSNAP2, NIPSNAP3A, NIPSNAP3B, OGT, OPTN, PACS2, PDZD8, PEX2, PEX5,
PHB2, PINK1, PIP4K2A, PIP4K2B, PJVK, PLEKHM1, PRKN, RAB19, RAB1A, RAB1B, RAB23, RAB33A, RAB33B, RAB39A, RAB7A, RB1CC1, RETREG1, RETREG2, RETREG3, RIMOC1, RUBCNL, RUFY4, SMURF1, SNX14, SNX30,
SNX7, SPART, STING1, STX17, STX1B, TCIRG1, TM9SF1, TMEM41B, TOM1, TP53INP1, TP53INP2, TRAF6, TRIM32, UBA5, UBAC2, UBQLN2, UFC1, UFL1, UFM1, ULK1, ULK2, ULK3, VAMP8, VMP1, VPS16,
VPS18, VPS33A, VPS39, WDFY3, WDR45, WDR45B, WDR81, WIPI1, WIPI2, YKT6

GO term: macroautophagy
The autophagic process that proceeds via the formation of an autophagosome.
Identifier: GO:0016236
Parent terms: is a autophagy
Child terms with annotated genes: mitophagy (51); pexophagy (14); ribophagy (1); aggrephagy (9); nucleophagy (22); reticulophagy (22); glycophagy (10); lipophagy (3); autophagosome-lysosome fusion (17); autophagosome-endosome fusion (1); autophagosome maturation (47); xenophagy (2); autophagosome organization (74)
